Organism: Mus musculus
Source: miEAA, GO Annotations indirect mature

microRNAs (9):
- mmu-miR-122-5p
- mmu-miR-1904
- mmu-miR-466b-5p
- mmu-miR-466c-5p
- mmu-miR-466o-5p
- mmu-miR-511-3p
- mmu-miR-544-3p
- mmu-miR-568
- mmu-miR-876-5p

microRNA set: peptide antigen assembly with MHC class II protein complex (GO:0002503)
